Organism: Homo sapiens
Source: Enrichr library Rummagene transcription factors
Set type: gene sets mined from supplementary tables of open-access papers
Resource: https://rummagene.com/

Genes (80):
ADO, AFF1, ANKRD55, ATXN1, B4GALT5, BATF, BATF3, BCAS1, BCL6, BCL9L, CARD11, CBLB, CD226, CD28, CD48, CD86, CLEC16A, CNR2, CSF2RB, CTLA4, CTSH, CXCR4, CXCR5, CYP24A1, DIPK1A,
ELMO1, EOMES, ETS1, FOXP1, GRB2, IFNGR2, IL2RA, IL7R, IRF5, IRF8, JAK1, JARID2, KPNB1, LPP, LY86, MAF, MAP3K14, MARCHF1, MERTK, MTHFR, NCF4, NR1D1, NSL1, PDE4A, PLEC,
PLEK, PLXNC1, PTGER4, PVR, RAD51B, RASGRF1, RCOR1, RGS1, RMI2, RREB1, SH2B3, SLAMF7, SLC9A8, SP140, SP140L, SPRED2, STAT3, TAGAP, TBX6, TET2, TNFAIP8, TNIP3, UBASH3B, VMP1, WWOX,
ZBTB38, ZC3HAV1, ZFP36L2, ZMIZ1, ZNF365

Set: PMC7863270-13072 2021 383 MOESM5 ESM.xlsx-Sheet1-Additional File 5 - MS Risk Genes Overlapping Differentially Methylated VDR Peaks VDR
Study: PMC7863270
